protein to membrane docking
Macaca mulatta, Gene Ontology annotations

The initial attachment of a protein to a target membrane, mediated by a proteins protruding from the target membrane. Docking requires only that the proteins come close enough to interact and adhere.

Identifier: GO:0022615
Synonyms: protein-membrane docking
Parent terms: is a membrane docking
Aspect: biological process
Evidence codes: IEA electronic annotation

Genes annotated directly: involved in, IEA (4):
PEX16, PEX26, RAB7A, SNX3
